Organism: Macaca mulatta
Source: Gene Ontology annotations
Aspect: biological process
Evidence codes: IBA biological aspect of ancestor; IEA electronic annotation

Genes annotated directly (4):
- CADM4 (cell adhesion molecule 4): involved in, IBA
- PLAU (plasminogen activator, urokinase): involved in, IEA
- VIL1 (villin 1): involved in, IEA
- SRSF6 (serine and arginine rich splicing factor 6): involved in, IEA

Further genes annotated to more specific terms (90):
ANXA1, VTN, TMEM97, TFPI, FERMT2, ANO6, CPB2, ALOX12, C1QTNF1, ZC3H13, ARFGEF1, FGA, SMOC2, ACTG1, CLASP1, ADRA2A, MYLK, FOXA2, CD109, SERPINE1, CD9, EPHB2, PDGFA, WNT4, PF4,
KNG1, FERMT1, OPN5, MYOZ1, FGB, PROC, CRK, TMX1, DSC2, FOXC2, CLDN1, MMRN1, HRG, PHLDB2, ABHD17A, EMILIN2, SERPINF2, ALOX5, DUOX2, KANK1, CD36, PDGFRA, F2RL1, AJAP1, XBP1,
F11, APOE, NFE2L2, ENPP4, TNF, CLDN4, ITGB1, CLASP2, RREB1, PLG, THBD, MTOR, SERPINC1, DMTN, APOH, F12, FGG, PRKG1, PRKCD, CLDN3, HRAS, SMAD3, MPIG6B, ADAMTS18, PRKCE,
KLKB1, F3, HBEGF, PDGFB, SERPINE2, F2R, CLEC7A, ADTRP, ST3GAL4, F2, SH2B3, THBS1, CCN4, DUOX1, HPSE

GO term: regulation of wound healing
Any process that modulates the rate, frequency, or extent of the series of events that restore integrity to a damaged tissue, following an injury.
Identifier: GO:0061041
Parent terms: is a regulation of response to wounding
Regulates: regulates wound healing
Child terms with annotated genes: regulation of blood coagulation (50); regulation of vascular wound healing (6); negative regulation of wound healing (47); positive regulation of wound healing (44); regulation of wound healing, spreading of epidermal cells (7)
